16103083-Table1
Homo sapiens, Harmonizome dataset GeneSigDB Published Gene Signatures

Study: PMID:16103083
Link: http://genesigdb.org/genesigdb/signaturedetail.jsp?signatureId=16103083-Table1
Set type: PubMedID
Association: gene-PubMedID associations by PubMedID of publication reporting gene signature
Measurement: association by data aggregation

Genes (35):
DUSP6, NMU, H4C12, GABBR2, LRRK1, BSCL2, MATN2, MYOC, TNFAIP6, PLEK2, VNN1, OXLD1, ALCAM, SOD2, TGM2, PADI3, S1PR1, COL5A2, CYFIP2, BCHE, MARCKS, EDN1, PLCD1, KIAA0319L, KANK1,
PALLD, RGS2, LPAR1, PADI2, JUP, MYL10, ANXA1, KRT8, EBI3, DUS2
